Organism: Homo sapiens
Source: Alliance of Genome Resources disease annotations
Evidence codes: IAGP association of genotype and phenotype

Associated genes (1):
- MBOAT7 (membrane bound acylglycerophosphatidylinositol O-acyltransferase MBOAT7): implicated, IAGP

Disease: autosomal recessive intellectual developmental disorder 57
An autosomal recessive intellectual developmental disorder that has material basis in homozygous mutation in the MBOAT7 gene on chromosome 19q13.
Identifier: DOID:0081219
Synonyms: INTELLECTUAL DISABILITY, AUTOSOMAL RECESSIVE 57; Mental Retardation, Autosomal Recessive 57; MRT57
Parent terms: is a autosomal recessive intellectual developmental disorder
